# complete duplication of thumb phalanx

Organism: Homo sapiens
Source: Harmonizome dataset HPO Gene-Disease Associations
Set type: phenotype
Association: gene-phenotype associations by mapping disease genes to disease phenotypes
Measurement: association by data aggregation

A complete duplication affecting one or more of the phalanges of the thumb. As opposed to a partial duplication were there is still a variable degree of fusion between the duplicated bones, a complete duplication leads to two separate bones appearing side to side (radio-ulnar axis) as seen on x-rays. A duplication leading to an accesory bone appearing in the proximo-distal axis on x-rays, this is actually a different entity called a Pseudoepiphyses (see according terms) sometimes also refered to as Hyperphalangism. (Human Phenotype Ontology, HP_0009943)

Genes (6):
FANCA, FANCC, FANCD2, FANCE, LMBR1, RAB23

Link: http://compbio.charite.de/hpoweb/showterm?id=HP:0009943
